Organism: Xenopus laevis
Source: Gene Ontology annotations
Aspect: molecular function
Evidence codes: IEA electronic annotation; ISS sequence or structural similarity

Genes annotated directly (2):
- gmds.L: enables, IEA; ISS
- gmds.S: enables, IEA

GO term: GDP-mannose 4,6-dehydratase activity
Catalysis of the reaction: GDP-alpha-D-mannose = GDP-4-dehydro-6-deoxy-alpha-D-mannose + H2O.
Identifier: GO:0008446
Parent terms: is a hydro-lyase activity
